Organism: Macaca mulatta
Source: Gene Ontology annotations
Aspect: biological process
Evidence codes: IEA electronic annotation

Genes annotated directly (1):
- PDSS1 (decaprenyl diphosphate synthase subunit 1): involved in, IEA

Further genes annotated to more specific terms (13):
A0A5F8AN44, COQ2, COQ3, COQ4, COQ5, COQ6, COQ7, COQ8A, COQ8B, COQ9, PDSS2, RTN4IP1, UBIAD1

GO term: quinone biosynthetic process
The chemical reactions and pathways resulting in the formation of quinone.
Identifier: GO:1901663
Synonyms: quinone anabolism; quinone biosynthesis; quinone formation; quinone synthesis
Parent terms: is a ketone biosynthetic process; is a quinone metabolic process
Child terms with annotated genes: ubiquinone biosynthetic process (14)
